# TCF7L2_Panc1_hg19_1 (part 1 of 3)

Organism: Homo sapiens
Source: Harmonizome dataset ENCODE Transcription Factor Binding Site Profiles
Set type: transcription factor binding site profile
Association: gene-transcription factor binding site profile associations by binding of transcription factor near transcription start site of gene in cell line
Measurement: transcription factor DNA-binding by ChIP-seq

Genes (8547):
AAAS, AACS, AAGAB, AAK1, AAMDC, AAR2, AARS1, AARS2, AARSD1, AASDH, AASDHPPT, AASS, AATF, ABCA1, ABCA11P, ABCA15P, ABCA17P, ABCA3, ABCA5, ABCA7, ABCB4, ABCB6, ABCB7, ABCB8, ABCC1,
ABCC10, ABCC2, ABCC4, ABCC5, ABCD1, ABCD2, ABCD3, ABCE1, ABCF2, ABCF3, ABCG2, ABHD10, ABHD11, ABHD13, ABHD14A, ABHD14A-ACY1, ABHD14B, ABHD15, ABHD17B, ABHD18, ABHD2, ABHD5, ABI1, ABI2, ABLIM1,
ABLIM2, ABLIM3, ABT1, ABTB2, ACAA1, ACAD10, ACAD11, ACAD8, ACAD9, ACADS, ACADSB, ACADVL, ACAP2, ACAP3, ACAT1, ACBD3, ACBD4, ACBD5, ACBD6, ACCS, ACER3, ACO1, ACO2, ACOT13, ACOT7,
ACOT8, ACOT9, ACOX1, ACOX2, ACOX3, ACP1, ACP2, ACP6, ACSF3, ACSL1, ACSL3, ACSL4, ACSS1, ACSS2, ACTA2, ACTB, ACTG1, ACTL6A, ACTMAP, ACTN1, ACTN3, ACTN4, ACTR1A, ACTR1B, ACTR2,
ACTR3, ACTR3C, ACTR6, ACTR8, ACVR1, ACVR1B, ACVR1C, ACYP2, ADAM10, ADAM17, ADAM22, ADAM9, ADAMTS1, ADAMTS10, ADAMTS15, ADAMTS6, ADAMTS9, ADAMTS9-AS2, ADAR, ADAT1, ADAT2, ADCK1, ADCK2, ADCK5, ADCY9,
ADGRB2, ADGRB3, ADGRE5, ADGRF3, ADGRG6, ADGRL1, ADGRL2, ADGRV1, ADI1, ADIPOR2, ADISSP, ADK, ADM, ADNP, ADO, ADORA2B, ADPGK, ADPRH, ADPRM, ADPRS, ADRB1, ADRB2, ADRM1, ADSL, ADSS2,
AEN, AFAP1, AFAP1L2, AFDN, AFDN-DT, AFF1, AFF2, AFF4, AFG1L, AFG2A, AFG2B, AFG3L2, AGAP11, AGBL3, AGBL5, AGFG2, AGGF1, AGK, AGMAT, AGO1, AGO3, AGO4, AGPAT1, AGPS, AGR2,
AGTPBP1, AHCTF1, AHCY, AHCYL2, AHI1, AHI1-DT, AHNAK, AHR, AHSA1, AHSA2P, AIDA, AIFM1, AIFM2, AIMP2, AIP, AIRIM, AJM1, AJUBA, AK2, AK3, AK9, AKAP1, AKAP13, AKAP17A, AKAP19,
AKAP7, AKAP8, AKAP8L, AKIRIN1, AKIRIN2, AKR1A1, AKR1B1, AKR1C8, AKR1E2, AKR7A2, AKT1, AKT1S1, AKT2, AKTIP, ALCAM, ALDH16A1, ALDH18A1, ALDH1A3, ALDH3A1, ALDH3A2, ALDH4A1, ALDH5A1, ALG10, ALG10B, ALG11,
ALG13, ALG3, ALG5, ALG8, ALG9, ALKAL2, ALKBH1, ALKBH2, ALKBH3, ALKBH5, ALKBH6, ALKBH7, ALKBH8, ALOXE3, ALS2, ALYREF, AMACR, AMD1, AMDHD1, AMER1, AMFR, AMIGO2, AMN1, AMOT, AMOTL2,
AMPD3, ANAPC1, ANAPC10, ANAPC11, ANAPC13, ANAPC15, ANAPC16, ANAPC2, ANAPC5, ANAPC7, ANG, ANGEL1, ANGEL2, ANGPTL5, ANK2, ANKAR, ANKFY1, ANKHD1, ANKHD1-EIF4EBP3, ANKIB1, ANKMY2, ANKRA2, ANKRD11, ANKRD12, ANKRD13A,
ANKRD13B, ANKRD13C, ANKRD13C-DT, ANKRD17, ANKRD18A, ANKRD24, ANKRD27, ANKRD30BL, ANKRD33B, ANKRD34A, ANKRD39, ANKRD40, ANKRD42, ANKRD44, ANKRD46, ANKRD49, ANKRD50, ANKRD52, ANKRD53, ANKRD63, ANKRD65, ANKS1A, ANKS3, ANKZF1, ANLN,
ANO6, ANO8, ANP32A, ANP32B, ANP32E, ANTKMT, ANTXR1, ANTXR2, ANXA1, ANXA11, ANXA2, ANXA2R, ANXA4, AOPEP, AOX1, AP1AR, AP1G1, AP1S2, AP1S3, AP2A1, AP2A2, AP2B1, AP2M1, AP3B1, AP3M1,
AP3M2, AP3S1, AP3S2, AP4B1, AP4E1, AP4M1, AP4S1, AP5M1, AP5S1, AP5Z1, APAF1, APBA3, APBB2, APBB3, APC, APCDD1, APEH, APEX1, APEX2, APH1A, API5, APIP, APLF, APLN, APLP2,
APMAP, APOA1, APOLD1, APOM, APOO, APOOL, APP, APPBP2, APPL1, APTX, AQP11, AQR, ARAF, ARAP2, ARB2A, ARCN1, ARF1, ARF4, ARF6, ARFGAP2, ARFGAP3, ARFGEF1, ARFGEF2, ARFGEF3, ARFIP1,
ARFIP2, ARFRP1, ARG2, ARHGAP1, ARHGAP10, ARHGAP11A, ARHGAP11B, ARHGAP12, ARHGAP18, ARHGAP19, ARHGAP19-SLIT1, ARHGAP21, ARHGAP23, ARHGAP24, ARHGAP25, ARHGAP26, ARHGAP29, ARHGAP31, ARHGAP32, ARHGAP4, ARHGAP42, ARHGAP5, ARHGDIA, ARHGEF11, ARHGEF12,
ARHGEF19, ARHGEF2, ARHGEF28, ARHGEF3, ARHGEF37, ARHGEF39, ARHGEF6, ARID1A, ARID1B, ARID2, ARID3A, ARID3B, ARID4A, ARID4B, ARID5A, ARID5B, ARIH1, ARK2N, ARL1, ARL13B, ARL14, ARL14EP, ARL15, ARL16, ARL2,
ARL2-SNX15, ARL2BP, ARL3, ARL4A, ARL4C, ARL5A, ARL5B, ARL6, ARL6IP1, ARL6IP5, ARL6IP6, ARL8A, ARL8B, ARMC10, ARMC2, ARMC5, ARMC6, ARMC7, ARMC8, ARMC9, ARMCX5, ARMCX5-GPRASP2, ARMH3, ARMH4, ARNT,
ARPC1A, ARPC1B, ARPC2, ARPC3, ARPC4, ARPC4-TTLL3, ARPC5, ARPP19, ARRB1, ARRB2, ARRDC1-AS1, ARRDC2, ARRDC3, ARRDC4, ARSB, ARSD, ARSI, ARSJ, ARSK, ART5, ASAH1, ASAH2B, ASAP1, ASAP2, ASB13,
ASB16-AS1, ASB3, ASB7, ASB8, ASB9, ASCC1, ASCC3, ASCL3, ASF1A, ASF1B, ASH1L, ASL, ASNS, ASNSD1, ASPH, ASPM, ASPSCR1, ASS1, ASXL1, ASXL2, ATAD1, ATAD2, ATAD2B, ATAD3A, ATAD3B,
ATAD5, ATE1, ATF1, ATF2, ATF3, ATF4, ATF5, ATF6, ATF7, ATF7IP, ATG10, ATG101, ATG12, ATG13, ATG14, ATG16L1, ATG16L2, ATG2A, ATG3, ATG4A, ATG4B, ATG4C, ATG5, ATG9A, ATIC,
ATL1, ATL2, ATL3, ATM, ATN1, ATOH7, ATOH8, ATOSB, ATOX1, ATP10D, ATP11A, ATP11C, ATP13A1, ATP13A2, ATP1A1, ATP1B1, ATP1B3, ATP23, ATP2A2, ATP2B4, ATP5F1A, ATP5F1E, ATP5IF1, ATP5MC1, ATP5MC2,
ATP5MG, ATP5MK, ATP5PB, ATP5PD, ATP5PF, ATP6AP1, ATP6V0B, ATP6V0C, ATP6V0D1, ATP6V0E1, ATP6V0E2, ATP6V1A, ATP6V1C1, ATP6V1D, ATP6V1G2, ATP6V1H, ATP7A, ATP7B, ATP8A1, ATP9B, ATPAF2, ATPSCKMT, ATR, ATRAID, ATRN,
ATRNL1, ATRX, ATXN1, ATXN10, ATXN2, ATXN2L, ATXN7L2, ATXN7L3B, AUNIP, AUP1, AURKA, AURKAIP1, AURKB, AUTS2, AVEN, AVPI1, AVPR2, AXDND1, AXIN2, AZI2, AZIN1, AZIN2, B2M, B3GALNT1, B3GALNT2,
B3GALT4, B3GALT6, B3GAT1, B3GAT2, B3GAT3, B3GNT1, B3GNT5, B4GALNT1, B4GALT1, B4GALT4, B4GALT6, B4GALT7, B9D1, B9D2, BABAM2, BACC1, BACE1, BACH2, BAD, BAG1, BAG2, BAG3, BAHCC1, BAHD1, BAK1,
BANF1, BANK1, BANP, BAP1, BARD1, BARX1, BARX2, BASP1, BASP1-AS1, BATF3, BAZ1A, BAZ1B, BAZ2A, BAZ2B, BBIP1, BBOF1, BBS1, BBS10, BBS4, BBS9, BBX, BCAM, BCAP29, BCAP31, BCAR3,
BCAS1, BCAS4, BCCIP, BCDIN3D, BCL10, BCL11A, BCL11B, BCL2L1, BCL2L11, BCL2L13, BCL2L15, BCL6, BCL7A, BCL7B, BCL9, BCL9L, BCLAF1, BCOR, BCS1L, BDP1, BEND3, BEND6, BET1, BET1L, BFAR,
BFSP1, BHLHE22, BHLHE40, BHLHE41, BICD2, BICDL3P, BIN1, BIRC2, BIRC3, BIRC5, BIRC6, BIVM, BKGD, BLCAP, BLM, BLMH, BLOC1S5, BLOC1S5-TXNDC5, BLOC1S6, BLTP3B, BLZF1, BMAL1, BMAL2, BMERB1, BMF,
BMP2, BMP2K, BMP5, BMP6, BMPR1A, BMPR2, BMS1, BMS1P4, BNIP1, BNIP2, BNIP3, BOD1, BOK, BOK-AS1, BOLA1, BORA, BORCS5, BORCS6, BORCS7, BORCS7-ASMT, BORCS8, BORCS8-MEF2B, BPGM, BPIFA4P, BPIFB2,
BPNT1, BRAP, BRAT1, BRCA1, BRCA2, BRCC3, BRD3OS, BRD4, BRD8, BRD9, BRF2, BRI3BP, BRIP1, BRIX1, BRK1, BRME1, BRMS1, BROX, BRPF1, BRWD1, BRWD1-AS1, BSCL2, BSDC1, BSG, BTAF1,
BTBD1, BTBD10, BTBD3, BTD, BTF3, BTF3L4, BTG1, BTG3, BTRC, BUB1, BUB1B, BUB3, BUD13, BUD23, BUD31, BYSL, BZW1, BZW2, C10orf88, C10orf90, C10orf95, C11orf24, C11ORF48, C11orf58, C11orf68,
C11orf71, C11orf91, C12orf43, C12orf57, C15orf40, C15orf61, C16orf46, C16orf95, C17orf58, C17orf75, C18orf32, C18orf63, C19orf48P, C19orf73, C1GALT1, C1GALT1C1, C1orf122, C1orf159, C1orf174, C1orf216, C1orf35, C1orf50, C1orf53, C1orf56, C1orf74,
C1QTNF12, C20orf144, C20orf204, C20orf96, C21orf91, C22orf39, C22orf46P, C2CD2L, C2CD3, C2CD4A, C2CD5, C2orf42, C2orf68, C2orf69, C2orf76, C3orf18, C3orf38, C4orf33, C4orf46, C5orf15, C5orf22, C5orf24, C5orf34, C6orf120, C6orf132,
C6orf52, C6orf89, C7orf25, C8G, C8orf44, C8orf44-SGK3, C8orf76, C8orf82, C9orf40, C9orf43, C9orf72, C9orf85, CAB39, CAB39L, CABCOCO1, CABLES1, CABLES2, CABYR, CACHD1, CACNA1E, CACNB4, CACNG6, CACUL1, CACYBP, CAGE1,
CAHM, CALCB, CALCOCO1, CALCOCO2, CALHM2, CALHM6, CALM1, CALM2, CALM3, CALR, CALU, CAMK2D, CAMKK2, CAMKMT, CAMLG, CAMSAP1, CAMSAP2, CAMTA1, CAMTA2, CAND1, CANT1, CANX, CAP1, CAPN1, CAPN10,
CAPN2, CAPN7, CAPNS1, CAPRIN1, CAPRIN2, CAPS2, CAPZA1, CAPZB, CARD10, CARD16, CARF, CARHSP1, CARINH, CARNMT1, CARS1, CASC15, CASC3, CASD1, CASKIN2, CASP2, CASP7, CASP9, CAST, CASTOR1, CASZ1,
CAT, CATSPER2P1, CATSPERD, CATSPERZ, CAV1, CAV2, CAVIN3, CBFA2T2, CBL, CBLB, CBLL1, CBLN2, CBR3, CBR4, CBX1, CBX3, CBX3P2, CBX4, CBX5, CBX6, CBY1, CC2D1A, CC2D2B, CCAR1, CCDC102B,
CCDC106, CCDC107, CCDC112, CCDC117, CCDC121, CCDC124, CCDC126, CCDC137, CCDC138, CCDC14, CCDC142, CCDC146, CCDC148, CCDC15, CCDC150, CCDC157, CCDC159, CCDC163, CCDC167, CCDC169, CCDC169-SOHLH2, CCDC171, CCDC174, CCDC18, CCDC181,
CCDC186, CCDC191, CCDC24, CCDC32, CCDC34, CCDC38, CCDC39, CCDC40, CCDC47, CCDC50, CCDC57, CCDC59, CCDC6, CCDC61, CCDC62, CCDC66, CCDC7, CCDC71L, CCDC77, CCDC78, CCDC82, CCDC83, CCDC85B, CCDC85C, CCDC87,
CCDC88A, CCDC88C, CCDC90B, CCDC93, CCDC97, CCL2, CCM2, CCM2L, CCN1, CCN2, CCN5, CCNA2, CCNB1, CCNB2, CCNC, CCND1, CCND2, CCND3, CCNDBP1, CCNE2, CCNF, CCNG1, CCNG2, CCNI, CCNJ,
CCNJL, CCNK, CCNL1, CCNL2, CCNO, CCNP, CCNT1, CCNT2, CCNYL1, CCP110, CCPG1, CCR10, CCS, CCSAP, CCSER2, CCT2, CCT3, CCT4, CCT5, CCT6A, CCT6A2P, CCT6B, CCT7, CCT8, CD151,
CD164, CD24, CD2AP, CD2BP2, CD320, CD44, CD46, CD47, CD55, CD59, CD63, CD74, CD81, CD82, CD8A, CD99L2, CDADC1, CDC123, CDC14A, CDC14B, CDC20, CDC20B, CDC25A, CDC25B, CDC25C,
CDC27, CDC34, CDC37, CDC37L1, CDC40, CDC42BPA, CDC42BPG, CDC42EP2, CDC42EP3, CDC42EP4, CDC42SE1, CDC42SE2, CDC45, CDC50A, CDC5L, CDC6, CDC7, CDC73, CDCA3, CDCA4, CDCA5, CDCA7, CDCA7L, CDCA8, CDH12,
CDH2, CDH23, CDH24, CDH3, CDHR2, CDIN1, CDIP1, CDIPT, CDK1, CDK11A, CDK11B, CDK12, CDK13, CDK15, CDK16, CDK17, CDK19, CDK2, CDK2AP2, CDK4, CDK5, CDK5R1, CDK5R2, CDK5RAP1, CDK5RAP2,
CDK6, CDK7, CDK8, CDKL1, CDKL2, CDKL3, CDKN1B, CDKN1C, CDKN2AIP, CDKN2C, CDKN2D, CDKN3, CDNF, CDON, CDR2, CDR2L, CDS1, CDS2, CDT1, CDV3, CEACAM21, CEACAM5, CEBPA, CEBPB, CEBPD,
CEBPG, CEBPZ, CELF1, CELSR3, CENATAC, CENPA, CENPE, CENPF, CENPH, CENPI, CENPK, CENPL, CENPM, CENPN, CENPO, CENPP, CENPS, CENPS-CORT, CENPT, CENPU, CENPW, CEP104, CEP120, CEP126, CEP131,
CEP135, CEP15, CEP152, CEP162, CEP164, CEP170, CEP19, CEP192, CEP20, CEP250, CEP290, CEP295, CEP350, CEP41, CEP43, CEP44, CEP55, CEP57, CEP57L1, CEP63, CEP68, CEP76, CEP83, CEP89, CEP95,
CEP97, CEPT1, CERK, CERS4, CERS6, CERT1, CES2, CETN2, CFAP119, CFAP20, CFAP206, CFAP210, CFAP298, CFAP299, CFAP36, CFAP418, CFAP43, CFAP44, CFAP52, CFAP57, CFAP58, CFAP61, CFAP65, CFAP68, CFAP69,
CFAP97, CFDP1, CFL1, CFL1P1, CFL2, CFLAR, CGAS, CGB1, CGGBP1, CGN, CGRRF1, CHAC1, CHAC2, CHAF1A, CHCHD2, CHCHD3, CHCHD5, CHCHD6, CHCHD7, CHD1L, CHD2, CHD3, CHD6, CHD7, CHD8,
CHD9, CHDH, CHEK1, CHEK2, CHI3L2, CHIC1, CHKA, CHM, CHMP1B, CHMP3, CHMP4A, CHMP4B, CHMP4C, CHMP5, CHMP6, CHORDC1, CHP1, CHPF, CHRAC1, CHRDL2, CHRNA5, CHST10, CHST11, CHST15, CHST7,
CHSY1, CHSY3, CHTOP, CHUK, CIAO1, CIAO2A, CIAO2B, CIAO3, CIART, CIB1, CIB2, CILK1, CIMAP3, CIMIP6, CIP2A, CIPC, CIRSR, CISD1, CISD2, CISH, CIT, CITED1, CITED2, CITED4, CKAP2,
CKAP2L, CKAP4, CKAP5, CKB, CKS1B, CKS2, CLASP1, CLASP2, CLASRP, CLCC1, CLCF1, CLCN2, CLCN3, CLCN5, CLCN6, CLCN7, CLDN1, CLDN12, CLDN3, CLDN4, CLDND1, CLEC16A, CLGN, CLHC1, CLIC4,
CLINT1, CLIP2, CLIP4, CLK1, CLK2, CLNS1A, CLOCK, CLPB, CLPSL2, CLPTM1, CLPTM1L, CLPX, CLSPN, CLSTN3, CLTA, CLTC, CLU, CLUH, CLUHP3, CMBL, CMC1, CMC2, CMC4, CMPK1, CMSS1,
CMTM6, CNBP, CNDP2, CNEP1R1, CNIH1, CNIH4, CNKSR1, CNKSR3, CNN3, CNNM1, CNNM2, CNNM3, CNOT1, CNOT10, CNOT11, CNOT12, CNOT2, CNOT3, CNOT4, CNOT6, CNOT6L, CNOT8, CNOT9, CNPPD1, CNPY2,
CNPY3, CNPY4, CNST, CNTFR, COA1, COA4, COA5, COA6, COA7, COASY, COBL, COG2, COG3, COG5, COG7, COG8, COIL, COL13A1, COL18A1, COL1A1, COL26A1, COL27A1, COL3A1, COL4A1, COL4A2,
COL4A5, COL4A6, COL5A2, COL6A4P1, COL9A2, COL9A3, COLEC12, COMMD10, COMMD2, COMMD3, COMMD3-BMI1, COMMD6, COMTD1, COP1, COPA, COPB1, COPB2, COPE, COPG1, COPRS, COPS2, COPS3, COPS4, COPS5, COPS7A,
COPS7B, COPS8, COPS9, COPZ1, COQ10A, COQ10B, COQ2, COQ3, COQ4, COQ5, COQ6, COQ7, COQ8A, COQ8B, CORO1C, COTL1, COX10, COX11, COX14, COX15, COX16, COX17, COX18, COX20, COX5A,
COX5B, COX6B1, COX6B2, COX6C, COX7A2, COX7A2L, COX7B, COX7C, COX8A, COXFA4, COXFA4L2, CP, CPAP, CPD, CPE, CPEB1, CPEB2, CPEB3, CPEB4, CPED1, CPN2, CPNE1, CPNE8, CPOX, CPPED1,
CPS1, CPSF2, CPSF4, CPSF4L, CPSF6, CPSF7, CPT1A, CPXM1, CRABP2, CRADD, CRAMP1, CRBN, CRCP, CRCT1, CREB3, CREB3L2, CREB3L4, CREBBP, CREBL2, CREBRF, CREBZF, CREG1, CRELD1, CREM, CRH,
CRIM1, CRIP2, CRIPT, CRKL, CRLS1, CRNDE, CROT, CRPPA, CRTAP, CRTC2, CRTC3, CRY1, CRY2, CRYBB2P1, CRYBG1, CRYZ, CS, CSAD, CSDE1, CSE1L, CSF1, CSGALNACT2, CSHL1, CSKMT, CSMD3,
CSNK1A1, CSNK1D, CSNK1E, CSNK1G1, CSNK1G3, CSNK2A1, CSPP1, CSRNP2, CSRP1, CSRP2, CSRP3, CST3, CSTF1, CSTF2, CSTF2T, CSTF3, CSTPP1, CT62, CTBP2, CTBS, CTC1, CTCF, CTDP1, CTDSP1, CTDSP2,
CTDSPL, CTDSPL2, CTH, CTHRC1, CTIF, CTNNA1, CTNNB1, CTNNBL1, CTNND1, CTPS1, CTR9, CTSA, CTSC, CTSL, CTSO, CTSV, CTTN, CTTNBP2NL, CTU1, CTU2, CUBN, CUEDC2, CUL2, CUL3, CUL4A,
CUL5, CUL7, CUL9, CUTA, CUTC, CUX1, CUX2, CWC15, CWC22, CWC25, CWC27, CWF19L1, CWF19L2, CXADR, CXCL6, CXCL8, CXorf58, CXXC1, CXXC5, CYB561, CYB561A3, CYB5A, CYB5B, CYB5D1, CYB5D2,
CYB5R4, CYCS, CYFIP1, CYLD, CYP1B1, CYP20A1, CYP24A1, CYP26A1, CYP26C1, CYP2R1, CYP39A1, CYP51A1, CYP7B1, CYREN, CYRIB, CYSTM1, CYTH1, CYTH2, CYTOR, CZIB, D2HGDH, DAAM1, DAB2, DACH1, DACH2,
DACT3, DAD1, DALRD3, DAP, DAP3, DAPK3, DARS1, DARS2, DAZAP2, DBF4, DBF4B, DBI, DBNL, DBP, DBR1, DCAF1, DCAF10, DCAF11, DCAF12, DCAF13, DCAF15, DCAF16, DCAF17, DCAF4, DCAF5,
DCAF6, DCAF7, DCAF8, DCAKD, DCBLD1, DCBLD2, DCDC1, DCDC2, DCK, DCLK2, DCLRE1A, DCLRE1B, DCLRE1C, DCP1A, DCP1B, DCP2, DCPH1, DCPS, DCTN1, DCTN2, DCTN4, DCTN5, DCTPP1, DCUN1D2, DCUN1D3,
DCUN1D4, DCUN1D5, DCXR, DDA1, DDAH1, DDAH2, DDB1, DDB2, DDI2, DDIAS, DDIT3, DDIT4, DDOST, DDRGK1, DDX1, DDX10, DDX17, DDX18, DDX19B, DDX20, DDX21, DDX23, DDX24, DDX27, DDX28,
DDX31, DDX39A, DDX39B, DDX3X, DDX41, DDX42, DDX43, DDX46, DDX47, DDX49, DDX5, DDX50, DDX51, DDX54, DDX55, DDX56, DDX59, DDX6, DDX60, DEAF1, DECR1, DEDD, DEGS1, DEK, DELE1,
DENND1B, DENND2C, DENND3, DENND4A, DENND5B, DENND6A, DENND6B, DENR, DEPDC1, DEPDC1B, DEPDC4, DEPDC7, DEPP1, DEPTOR, DERL1, DERL2, DET1, DEXI, DFFA, DFFB, DGAT1, DGAT2, DGKD, DGKE, DGUOK,
DHDDS, DHFR2, DHPS, DHRS13, DHRS3, DHRS4L1, DHRS7, DHRS7B, DHRSX, DHX15, DHX29, DHX32, DHX33, DHX35, DHX36, DHX38, DHX57, DHX8, DHX9, DIABLO, DIAPH1, DIAPH2, DIAPH3, DICER1, DICER1-AS1,
DIDO1, DIMT1, DIP2A, DIP2B, DIPK1A, DIPK2A, DIRAS2, DIS3, DIS3L2, DISP1, DISP3, DKC1, DKK1, DLAT, DLD, DLEU1, DLEU2, DLG1, DLG2, DLG4, DLG5, DLGAP5, DLK2, DLL1, DLL3,
DLL4, DLST, DLX1, DLX2, DLX3, DLX4, DMAC2, DMAC2L, DMAP1, DMTF1, DMXL1, DMXL2, DNA2, DNAAF1, DNAAF10, DNAAF11, DNAAF2, DNAAF3, DNAAF5, DNAAF8, DNAH10, DNAH12, DNAH14, DNAH5, DNAH7,
DNAI4, DNAI7, DNAJA1, DNAJA2, DNAJA3, DNAJA4, DNAJB1, DNAJB11, DNAJB12, DNAJB14, DNAJB2, DNAJB4, DNAJB5, DNAJB6, DNAJB9, DNAJC11, DNAJC14, DNAJC15, DNAJC16, DNAJC17, DNAJC19, DNAJC2, DNAJC21, DNAJC24, DNAJC25,
DNAJC25-GNG10, DNAJC27, DNAJC27-AS1, DNAJC3, DNAJC30, DNAJC4, DNAJC5B, DNAJC7, DNAJC9, DNAJC9-AS1, DNAL1, DNASE1L1, DNASE2, DNM1L, DNMBP, DNMT1, DNPEP, DNTTIP2, DOC2B, DOCK11, DOCK3, DOCK4, DOCK7, DOHH, DOK1,
DOK7, DOLPP1, DONSON, DOP1A, DPAGT1, DPF1, DPF2, DPF3, DPH5, DPH6, DPH7, DPM1, DPM2, DPM3, DPP3, DPP4, DPP8, DPP9, DPY19L1, DPY19L2P3, DPY19L3, DPY19L4, DR1, DRAM1, DRAM2,
DRAP1, DRAXIN, DRC10, DRC8, DRC9, DRG2, DROSHA, DSCC1, DSCR9, DSE, DSN1, DSP, DSTN, DSTYK, DTD1, DTL, DTNB, DTNBP1, DTWD1, DTWD2, DTX3L, DTYMK, DUS1L, DUS2, DUS3L,
DUS4L, DUSP1, DUSP10, DUSP11, DUSP12, DUSP14, DUSP16, DUSP19, DUSP2, DUSP28, DUSP4, DUSP5, DUSP6, DUSP7, DUT, DVL1, DVL2, DVL3, DXO, DYM, DYNC1I2, DYNC1LI1, DYNC1LI2, DYNC2H1, DYNC2I1,
DYNC2I2, DYNLL1, DYNLRB1, DYNLT2, DYNLT2B, DYNLT3, DYRK1B, DYRK2, DYRK3, DZANK1, DZIP1L, DZIP3, E2F1, E2F3, E2F5, E2F6, E2F7, E2F8, E4F1, EAF2, EARS2, EBAG9, EBF1, EBF3, EBNA1BP2,
EBP, EBPL, ECD, ECE1, ECE2, ECEL1P2, ECH1, ECHDC1, ECHDC2, ECI1, ECPAS, ECSIT, EDARADD, EDC3, EDEM1, EDEM3, EDF1, EDN1, EDRF1, EEA1, EED, EEF1A1, EEF1AKMT1, EEF1AKMT2, EEF1AKMT3,
EEF1B2, EEF1D, EEF1E1, EEF1E1-BLOC1S5, EEF1G, EEF2K, EEPD1, EFCAB11, EFCAB13, EFCAB14, EFCAB7, EFHC1, EFHD1, EFL1, EFNA1, EFNA5, EFNB1, EFNB2, EFR3A, EFR3B, EGFLAM, EGFR, EGR1, EGR3, EGR4,
EHBP1L1, EHD1, EHD4, EHMT1, EI24, EID1, EID2, EID2B, EID3, EIF1, EIF1AD, EIF1AX, EIF1B, EIF2A, EIF2AK1, EIF2AK3, EIF2B2, EIF2B3, EIF2B4, EIF2B5, EIF2D, EIF2S1, EIF2S2, EIF2S3, EIF3A,
EIF3B, EIF3D, EIF3E, EIF3F, EIF3H, EIF3J, EIF3K, EIF3M, EIF4A1, EIF4A2, EIF4A3, EIF4B, EIF4E, EIF4E2, EIF4EBP3, EIF4ENIF1, EIF4G2, EIF4G3, EIF4H, EIF5, EIF5A, EIF5A2, EIF5B, EIF6, EIPR1,
ELAC1, ELAC2, ELAVL1, ELAVL3, ELF1, ELF3, ELF4, ELK1, ELK3, ELK4, ELL, ELL2, ELL3, ELMO2, ELMO3, ELMOD2, ELMOD3, ELOA, ELOC, ELOVL1, ELOVL2, ELOVL3, ELOVL5, ELP2, ELP4,
EMB, EMC1, EMC10, EMC2, EMC4, EMC6, EMC7, EMC9, EMD, EME1, EME2, EMG1, EML4, EML6, EMP2, EMSY, EMX1, EN2, ENC1, ENDOD1, ENDOG, ENDOV, ENGASE, ENKUR, ENO1,
ENO1-AS1, ENO2, ENO4, ENOPH1, ENOX2, ENPP4, ENSA, ENTPD2, ENTPD3-AS1, ENTPD5, ENTPD6, ENTPD7, ENY2, EOGT, EOLA1, EOLA2, EOMES, EP400, EPAS1, EPB41L2, EPB41L4A-AS1, EPB41L4B, EPB41L5, EPC1, EPC2,
EPCIP-AS1, EPDR1, EPHA2, EPHA5, EPHA6, EPHA7, EPHB2, EPHB3, EPHB4, EPHX1, EPM2A, EPM2AIP1, EPN1, EPOR, EPRS1, EPS15, EPS8, EPS8L2, ERAL1, ERAP1, ERAP2, ERBB2, ERBB3, ERBIN, ERCC1,
ERCC3, ERCC4, ERCC5, ERCC6, ERCC6L2, ERCC6L2-AS1, ERCC8, ERG28, ERGIC1, ERGIC2, ERH, ERI2, ERI3, ERICH6, ERLEC1, ERLIN1, ERMARD, ERN1, ERO1B, ERP29, ERP44, ERRFI1, ERV3-1, ESCO1, ESD,
ESF1, ESR2, ESRRA, ESX1, ESYT1, ESYT2, ETAA1, ETF1, ETFA, ETFDH, ETFRF1, ETNK1, ETV1, ETV2, ETV3, ETV4, ETV5, ETV6, EVC, EVI5L, EVX1, EWSR1, EXD1, EXD2, EXD3,
EXO1, EXO5, EXOC2, EXOC4, EXOC5, EXOC8, EXOSC1, EXOSC10, EXOSC2, EXOSC4, EXOSC6, EXOSC8, EXT1, EXTL2, EYA1, EYA3, EZH2, F2RL1, FAABTP, FAAH, FAAP100, FAAP20, FAAP24, FABP5, FADD,
FADS1, FADS2, FAF1, FAHD1, FAIM, FAM110A, FAM111A, FAM114A2, FAM117B, FAM120A, FAM120B, FAM131A, FAM133B, FAM135A, FAM149B1, FAM151B, FAM156A, FAM161A, FAM161B, FAM162A, FAM168A, FAM168B, FAM169A, FAM171B, FAM174A,
FAM174B, FAM185A, FAM199X, FAM201A, FAM204A, FAM20B, FAM216A, FAM217B, FAM218A, FAM219B, FAM220A, FAM221A, FAM222A, FAM227B, FAM229B, FAM234A, FAM24B, FAM24B-CUZD1, FAM32A, FAM3A, FAM3C, FAM43A, FAM47E, FAM50A, FAM53A,
FAM53B, FAM53C, FAM76A, FAM76B, FAM78A, FAM78B, FAM89B, FAN1, FANCA, FANCF, FANCI, FANCL, FANCM, FANK1, FAR1, FARP1, FARS2, FARSB, FAS, FAS-AS1, FASN, FASTKD1, FASTKD2, FASTKD3, FASTKD4,
FASTKD5, FAT1, FAT4, FAU, FAXC, FBF1, FBL, FBLN1, FBXL12, FBXL13, FBXL14, FBXL15, FBXL17, FBXL18, FBXL19, FBXL19-AS1, FBXL20, FBXL5, FBXL8, FBXO10, FBXO11, FBXO15, FBXO17, FBXO21, FBXO22,
FBXO24, FBXO27, FBXO28, FBXO30, FBXO32, FBXO33, FBXO36, FBXO38, FBXO42, FBXO45, FBXO48, FBXO5, FBXO8, FBXO9, FBXW11, FBXW2, FBXW4, FBXW5, FBXW7, FBXW8, FCHO1, FCHO2, FCHSD2, FDFT1, FDPS,
FDX1, FDXACB1, FEM1A, FEM1B, FEM1C, FER, FERRY3, FEZ1, FGD6, FGF10, FGF18, FGF2, FGF3, FGF9, FGFBP3, FGFR1OP2, FGGY, FH, FHIP1B, FHL2, FHOD1, FIBP, FICD, FIG4, FIGN,
FIGNL1, FIP1L1, FIRRM, FITM2, FIZ1, FJX1, FKBP10, FKBP14, FKBP1A, FKBP1A-SDCBP2, FKBP1B, FKBP2, FKBP3, FKBP7, FKBP9, FLAD1, FLCN, FLJ13224, FLJ21408, FLJ37035, FLJ42351, FLJ44511, FLRT2, FLT3LG, FLVCR1,
FLVCR1-DT, FLVCR2, FLYWCH1, FLYWCH2, FMC1, FMNL2, FNBP1L, FNBP4, FNDC3A, FNDC3B, FNDC8, FNIP1, FNIP2, FNTB, FOS, FOSB, FOSL1, FOSL2, FOXA1, FOXA2, FOXA3, FOXC1, FOXC2, FOXD1, FOXD2,
FOXJ1, FOXJ3, FOXK1, FOXK2, FOXL1, FOXL2, FOXL2NB, FOXN2, FOXO3, FOXP2, FOXP4, FOXQ1, FOXRED1, FPGT, FPGT-TNNI3K, FRA10AC1, FRAS1, FRAT1, FRAT2, FRG1, FRG1BP, FRK, FRMD3, FRMD5, FRMPD1,
FRYL, FSAF1, FSCN1, FSCN2, FSIP1, FST, FSTL5, FTCDNL1, FTH1, FTL, FTO, FTSJ1, FTSJ3, FTX, FUBP1, FUCA1, FUCA2, FUNDC1, FUNDC2, FUS, FUT1, FUT2BP, FUT4, FUT8, FUZ,
FXR1, FYB2, FYCO1, FYN, FYRD1, FYTTD1, FZD1, FZD5, FZD6, FZD7, FZD9, FZR1, G0S2, G2E3, G3BP1, G3BP2, G6PC3, G6PD, GAA, GAB2, GAB3, GABARAP, GABARAPL1, GABPA, GABPB1,
GABPB1-IT1, GABPB2, GABRB2, GAD1, GADD45A, GADD45B, GADD45G, GAK, GAL3ST4, GALC, GALE, GALK2, GALM, GALNT10, GALNT18, GALNT2, GALNT4, GALNT7, GALNT9, GALT, GAN, GANC, GAPDH, GAR1, GAREM1,
GARIN2, GARIN5A, GARS1, GART, GAS2L1, GAS2L3, GAS5, GATA5, GATAD2B, GATC, GATD3, GBA1, GBA1LP, GBA2, GBF1, GBX2, GCA, GCAT, GCC1, GCFC2, GCHFR, GCLC, GCLM, GCN1, GCNT2,
GDAP2, GDE1, GDF11, GDF7, GDF9, GDI2, GDPD1, GDPD3, GDPGP1, GEM, GEMIN2, GEMIN7, GEMIN8P4, GEN1, GET1, GET3, GET4, GFER, GFM1, GFM2, GFPT1, GFUS, GGA3, GGCT, GGH,
GGPS1, GHITM, GID4, GID8, GIMAP2, GIN1, GINM1, GINS1, GINS3, GIPC1, GIPC2, GIT1, GIT2, GJA3, GJB6, GJC2, GK5, GLA, GLB1L, GLB1L3, GLCE, GLDC, GLE1, GLIPR1, GLIPR1L2,
GLMN, GLMP, GLO1, GLOD4, GLRX2, GLRX3, GLRX5, GLS, GLT8D1, GLTP, GLUD1, GLUD2, GLUL, GLYCTK, GLYR1, GM2A, GMCL1, GMDS, GMEB2, GMNN, GMPR2, GMPS, GNA12, GNAI1, GNAI3,
GNAL, GNB1, GNB1L, GNB2, GNG11, GNG12, GNG3, GNG5, GNL2, GNL3, GNPAT, GNPDA1, GNPNAT1, GNPTG, GNRHR2, GNS, GOLGA1, GOLGA2, GOLGA4, GOLGA5, GOLGA8B, GOLGB1, GOLIM4, GOLM1, GOLM2,
GOLPH3, GOLPH3L, GOLT1B, GOPC, GORAB, GORASP1, GORASP2, GOSR1, GOSR2, GOT1, GPAA1, GPALPP1, GPAM, GPAT3, GPAT4, GPATCH1, GPATCH11, GPATCH2, GPATCH4, GPATCH8, GPBP1, GPBP1L1, GPC1, GPC6, GPCPD1,
GPER1, GPHN, GPIHBP1, GPKOW, GPN1, GPN3, GPR108, GPR137, GPR137B, GPR149, GPR150, GPR153, GPR158, GPR161, GPR176, GPR180, GPR3, GPR37, GPR39, GPR63, GPRC5A, GPRC5C, GPRIN1, GPS2, GPSM2,
GPX1, GPX3, GPX4, GRAMD1C, GRB10, GRID1, GRIK4, GRIN2A, GRIPAP1, GRK2, GRK4, GRK5, GRK6, GRM4, GRM8, GRPEL2, GRWD1, GSAP, GSC, GSDMD, GSE1, GSG1, GSK3A, GSK3B, GSN,
GSPT1, GSR, GSS, GSTA4, GSTCD, GSTM4, GSTO1, GSTO2, GSTP1, GSTZ1, GTF2A1, GTF2B, GTF2E1, GTF2F1, GTF2F2, GTF2H1, GTF2H5, GTF2I, GTF2IRD1, GTF3C1, GTF3C2, GTF3C3, GTF3C4, GTF3C6, GTPBP1,
GTPBP10, GTPBP2, GTPBP3, GTPBP4, GTPBP8, GTSE1, GTSE1-DT, GUCD1, GUF1, GUK1, GULP1, GUSB, GUSBP1, GUSBP11, GXYLT1, GYG1, GYS1, H1-0, H1-10, H1-10-AS1, H1-2, H1-3, H1-4, H1-5, H2AC11,
H2AC12, H2AC13, H2AC15, H2AC17, H2AC20, H2AC21, H2AC25, H2AC4, H2AC6, H2AC7, H2AC8, H2AJ, H2AX, H2AZ1, H2AZ2, H2BC11, H2BC12, H2BC13, H2BC15, H2BC17, H2BC21, H2BC26, H2BC3, H2BC4, H2BC5,
H2BC6, H2BC7, H2BC8, H3-3A, H3-3B, H3C1, H3C10, H3C11, H3C2, H3C3, H3C4, H3C6, H3P6, H4C1, H4C11, H4C13, H4C16, H4C2, H4C3, H4C4, H4C5, H4C8, H6PD, HABP4, HACD2,
HACD3, HACE1, HACL1, HADHA, HADHB, HAGH, HAGHL, HAND1, HAND2, HAND2-AS1, HAP1, HAPLN1, HAPLN3, HAPSTR1, HARBI1, HARS1, HARS2, HAS2, HASPIN, HAT1, HAUS1, HAUS2, HAUS5, HAUS8, HAX1,
HBP1, HBS1L, HCFC1, HCFC1R1, HCFC2, HCG11, HCG18, HCG25, HCN2, HCN3, HDAC1, HDAC10, HDAC2, HDAC3, HDAC4, HDAC6, HDAC7, HDAC8, HDDC2, HDDC3, HDGF, HDGFL2, HDHD5-AS1, HEATR1, HEATR5A,
HEATR5B, HEBP2, HECA, HECTD1, HECTD2, HECTD3, HECW2, HEG1, HELB, HELLS, HELQ, HEMK1, HEMK2, HENMT1, HERC1, HERC2P2, HERC5, HERC6, HERPUD1, HERPUD2, HES1, HES2, HES3, HES4, HES6,
HEXA, HEXA-AS1, HEXB, HEXD, HEXIM1, HEXIM2, HEY1, HEY2, HEYL, HFM1, HGS, HHAT, HHIPL2, HIBADH, HIBCH, HIC1, HIF1A, HIF1A-AS2, HIF1AN, HIGD1A, HIGD2A, HIGD2B, HIKESHI, HILPDA, HINFP
